# Anorectal Malformations

Organism: Homo sapiens
Source: Rat Genome Database disease ontology annotations
Evidence codes: IAGP association of genotype and phenotype; IDA direct assay; IEP expression pattern; ISO sequence orthology

Congenital defects in the anus and the rectum often involving the urinary and genital tracts.

Genes annotated directly (18):
- ANKRD11 (ankyrin repeat domain 11): IAGP from ClinVar PMID:28449295
- AR (androgen receptor): IAGP from ClinVar PMID:20305676
- ASH1L (ASH1 like histone lysine methyltransferase): IAGP from ClinVar PMID:25741868
- BMP4 (bone morphogenetic protein 4): ISO PMID:17161201; ISO PMID:22027561 | severity, IEP PMID:20146882
- CDX2 (caudal type homeobox 2): IAGP from ClinVar PMID:25741868
- EPHB2 (EPH receptor B2): ISO PMID:19302865
- ERF (ETS2 repressor factor): IAGP from ClinVar
- FGFR2 (fibroblast growth factor receptor 2): ISO PMID:26514922
- GDNF (glial cell derived neurotrophic factor): ISO PMID:23334620
- GLI2 (GLI family zinc finger 2): IEP PMID:20146882; ISO PMID:11485934; ISO PMID:25213187
- GLI3 (GLI family zinc finger 3): ISO PMID:25213187; ISO PMID:27079746
- HOXA13 (homeobox A13): ISO PMID:17161201; ISO PMID:27079746
- HOXD13 (homeobox D13): ISO PMID:17161201; ISO PMID:27079746
- MNX1 (motor neuron and pancreas homeobox 1): IAGP from ClinVar PMID:25741868
- PCSK5 (proprotein convertase subtilisin/kexin type 5): ISO PMID:21480163
- PEPD (peptidase D): IAGP from ClinVar
- SHH (sonic hedgehog signaling molecule): IDA PMID:25148746; ISO PMID:17161201 | severity, IEP PMID:20146882
- TCF20 (transcription factor 20): IAGP from ClinVar PMID:25741868

Further genes annotated to more specific terms (45):
- TMEM208 (transmembrane protein 208)
- TRAP1 (TNF receptor associated protein 1)
- ZIC3 (Zic family zinc finger 3)
- MYH14 (myosin heavy chain 14)
- KMT2D (lysine methyltransferase 2D)
- SALL4 (spalt like transcription factor 4)
- TUBB4A (tubulin beta 4A class IVa)
- DYNC2H1 (dynein cytoplasmic 2 heavy chain 1)
- CASK (calcium/calmodulin dependent serine protein kinase)
- MED13 (mediator complex subunit 13)
- FANCB (FA complementation group B)
- ROBO1 (roundabout guidance receptor 1)
- QSOX1 (quiescin sulfhydryl oxidase 1)
- FAT4 (FAT atypical cadherin 4)
- MED12 (mediator complex subunit 12)
- BAZ1A (bromodomain adjacent to zinc finger domain 1A)
- TBC1D32 (TBC1 domain family member 32)
- LOXHD1 (lipoxygenase homology PLAT domains 1)
- TBX6 (T-box transcription factor 6)
- RECQL4 (RecQ like helicase 4)
- CHD4 (chromodomain helicase DNA binding protein 4)
- FOXF1 (forkhead box F1)
- PTEN (phosphatase and tensin homolog)
- HDAC8 (histone deacetylase 8)
- CPLANE2 (ciliogenesis and planar polarity effector complex subunit 2)
- FN1 (fibronectin 1)
- PIGN (phosphatidylinositol glycan anchor biosynthesis class N)
- SHANK1 (SH3 and multiple ankyrin repeat domains 1)
- MAP4K4 (mitogen-activated protein kinase kinase kinase kinase 4)
- UBR1 (ubiquitin protein ligase E3 component n-recognin 1)
- CDH23 (cadherin related 23)
- FLNA (filamin A)
- SALL1 (spalt like transcription factor 1)
- CEP120 (centrosomal protein 120)
- IFT172 (intraflagellar transport 172)
- RHOA (ras homolog family member A)
- DACT1 (dishevelled binding antagonist of beta catenin 1)
- CUL9 (cullin 9)
- DNHD1 (dynein heavy chain domain 1)
- RAD51 (RAD51 recombinase)
- TAF1 (TATA-box binding protein associated factor 1)
- ALX4 (ALX homeobox 4)
- AMER1 (APC membrane recruitment protein 1)
- CTNNB1 (catenin beta 1)
- TXNL4A (thioredoxin like 4A)

Identifier: DOID:9001471
Synonyms: anorectal anomalies; anorectal anomaly; anorectal atresia; anorectal atresias; anorectal malformation; anorectal stenoses
Parent terms: is a Digestive System Abnormalities
Child terms with annotated genes: imperforate anus (51); Persistent Cloaca (1)
